Disease: autosomal recessive nonsyndromic deafness 48
Species: Rattus norvegicus
Database: Rat Genome Database disease ontology annotations
Description: An autosomal recessive nonsyndromic deafness that has material basis in mutation in the CIB2 gene on chromosome 15q25.
Identifier: DOID:0110505
Synonyms: autosomal recessive deafness 48; AUTOSOMAL RECESSIVE NONSYNDROMIC HEARING LOSS 48; DFNB48
Parent terms: is a autosomal recessive nonsyndromic deafness
Evidence codes: ISO sequence orthology; ISS sequence or structural similarity

Genes annotated directly (1):
- Cib2 (calcium and integrin binding family member 2): ISO from OMIM; ISO from ClinVar PMID:20301442; ISO from CTD PMID:23023331; 1 more
